toxin biosynthetic process
Homo sapiens, Gene Ontology annotations

The chemical reactions and pathways resulting in the formation of toxin, a poisonous compound (typically a protein) that is produced by cells or organisms and that can cause disease when introduced into the body or tissues of an organism.

Identifier: GO:0009403
Synonyms: toxin anabolism; toxin biosynthesis; toxin formation; toxin synthesis
Parent terms: is a toxin metabolic process; is a secondary metabolite biosynthetic process
Aspect: biological process
Evidence codes: IDA direct assay

Genes annotated directly (1):
- CYP1A2 (cytochrome P450 family 1 subfamily A member 2): involved in, IDA PMID:11511187
